Organism: Drosophila melanogaster
Source: Gene Ontology annotations
Aspect: molecular function
Evidence codes: ISM sequence model

Genes annotated directly (4):
- tRNA:Ser-CGA-1-1 (transfer RNA:Serine-CGA 1-1): enables, ISM PMID:26673694
- tRNA:Ser-CGA-1-2 (transfer RNA:Serine-CGA 1-2): enables, ISM PMID:26673694
- tRNA:Ser-CGA-1-3 (transfer RNA:Serine-CGA 1-3): enables, ISM PMID:26673694
- tRNA:Ser-CGA-1-4 (transfer RNA:Serine-CGA 1-4): enables, ISM PMID:26673694

GO term: UCG codon-amino acid adaptor activity
A triplet codon-amino acid adaptor activity that recognizes a UCG codon.
Identifier: GO:0033408
Synonyms: TCG codon-amino acid adaptor activity
Parent terms: is a triplet codon-amino acid adaptor activity
